Organism: Mus musculus
Source: MSigDB 2026.2.Mm, GO biological process

Members (17):
Abl1, Abl2, Ankrd6, Dab2, Dact1, Gpc3, Lrp6, Mks1, Mllt3, Nkd1, Nphp3, Plekha4, Sfrp1, Sfrp2, Sfrp5, Spef1, Znrf3

Gene list: GOBP_REGULATION_OF_WNT_SIGNALING_PATHWAY_PLANAR_CELL_POLARITY_PATHWAY
regulation of Wnt signaling pathway, planar cell polarity pathway
Exact source: GO:2000095
